Organism: Rattus norvegicus
Source: Gene Ontology annotations
Aspect: molecular function
Evidence codes: IEA electronic annotation; ISO sequence orthology; ISS sequence or structural similarity

Genes annotated directly (1):
- Slc32a1 (solute carrier family 32 member 1): enables, ISS; IEA; ISO

GO term: glycine:proton antiporter activity
Enables the transfer of a solute or solutes from one side of a membrane to the other according to the reaction: glycine(out) + H+(in) = glycine(in) + H+(out).
Identifier: GO:0140799
Parent terms: is a proton transmembrane transporter activity; is a glycine transmembrane transporter activity; is a amino acid:monoatomic cation antiporter activity
